Williams Syndrome
Homo sapiens, DisGeNET, curated associations

UMLS: C0175702
Class: Disease or Syndrome

Associated genes (8):
- GTF2I (general transcription factor IIi): score 0.60; CTD; 2 papers
- LIMK1 (LIM domain kinase 1): score 0.60; GENOMICS_ENGLAND; 0 papers
- BAZ1B (bromodomain adjacent to zinc finger domain 1B): score 0.60; CTD; 1 papers
- GTF2IRD1 (GTF2I repeat domain containing 1): score 0.60; CTD; 1 papers
- DLG4 (discs large MAGUK scaffold protein 4): score 0.51; CTD; 1 papers
- ELN (elastin): score 0.40; CTD; 0 papers
- MLXIPL (MLX interacting protein like): score 0.33; CTD; 0 papers
- FKBP6 (FKBP prolyl isomerase family member 6 (inactive)): score 0.32; GENOMICS_ENGLAND; 1 papers
